Transcription factor: hda-1 (Histone deacetylase 1)
Species: Caenorhabditis elegans
Database: TransmiR v3, ChIP-seq

Level 1: binding at a predicted promoter (79):
- cel-mir-1018
- cel-mir-53
- cel-mir-72
- cel-mir-799
- cel-mir-60
- cel-mir-239b
- cel-mir-1824
- cel-mir-1828
- cel-mir-1832a
- cel-mir-8192
- cel-mir-4923b
- cel-mir-5548
- cel-mir-4923a
- cel-mir-2217b-1
- cel-mir-4925
- cel-mir-5550
- cel-mir-2
- cel-mir-82
- cel-mir-230
- cel-mir-4809
- cel-mir-4813
- cel-mir-43
- cel-mir-249
- cel-mir-5549
- cel-mir-2217b-4
- cel-mir-77
- cel-mir-246
- cel-mir-4810b
- cel-mir-2217b-2
- cel-mir-261
- cel-mir-1830
- cel-mir-4812
- cel-mir-4810a
- cel-mir-4920
- cel-mir-2217b-3
- cel-mir-8190
- cel-mir-2216
- cel-mir-8201
- cel-mir-2220
- cel-mir-8196a
- cel-mir-5592-2
- cel-mir-46
- cel-mir-42
- cel-mir-2221
- cel-mir-4933
- cel-mir-253
- cel-mir-4938
- cel-mir-356a
- cel-mir-34
- cel-mir-8186-1
- cel-mir-50
- cel-mir-1
- cel-mir-354
- cel-mir-5595
- cel-lin-4
- cel-mir-58a
- cel-mir-254
- cel-mir-4921
- cel-mir-1819
- cel-mir-75
- cel-mir-48
- cel-mir-52
- cel-mir-239a
- cel-mir-5593-2
- cel-mir-8209
- cel-mir-71
- cel-mir-51
- cel-mir-4808
- cel-mir-62
- cel-mir-84
- cel-mir-1829c
- cel-mir-243
- cel-mir-392
- cel-mir-4929
- cel-mir-2212
- cel-mir-80
- cel-mir-4922-2
- cel-mir-4807
- cel-mir-1829b

Level 2: binding at a promoter supported by high-throughput data (27):
- cel-mir-241
- cel-mir-44
- cel-mir-38
- cel-mir-65
- cel-mir-66
- cel-mir-36
- cel-mir-74
- cel-mir-55
- cel-mir-229
- cel-mir-59
- cel-mir-235
- cel-mir-73
- cel-mir-39
- cel-mir-800
- cel-mir-2207
- cel-mir-37
- cel-mir-56
- cel-mir-35
- cel-mir-40
- cel-mir-54
- cel-mir-2215
- cel-mir-4934
- cel-let-7
- cel-mir-47
- cel-mir-41
- cel-mir-64
- cel-mir-8186-2
